xanthine dehydrogenase activity (GO:0004854)
Homo sapiens, miEAA, GO Annotations indirect mature

microRNAs (1):
hsa-miR-26b-5p
